Gene list: Progeria
Species: Homo sapiens
Database: Enrichr library Jensen DISEASES
Set type: genes associated with a disease
Resource: http://diseases.jensenlab.org/

Genes (20):
- CIMAP2 (ciliary microtubule associated protein 2)
- D6R9X7
- EMD (emerin)
- ERCC4 (ERCC excision repair 4, endonuclease catalytic subunit)
- GGT1 (gamma-glutamyltransferase 1)
- GGT2P (gamma-glutamyltransferase 2, pseudogene)
- HSA-MIR-9-5P
- ICMT (isoprenylcysteine carboxyl methyltransferase)
- LMNA (lamin A/C)
- LMNB1 (lamin B1)
- LMNB2 (lamin B2)
- PGBD3 (piggyBac transposable element derived 3)
- RCE1 (Ras converting CAAX endopeptidase 1)
- RFC1 (replication factor C subunit 1)
- SF1 (splicing factor 1)
- SUN1 (Sad1 and UNC84 domain containing 1)
- SUN2 (Sad1 and UNC84 domain containing 2)
- WRN (WRN RecQ like helicase)
- XPA (XPA, DNA damage recognition and repair factor)
- ZMPSTE24 (zinc metallopeptidase STE24)
